Regulation of Cell Migration (GO:0030334)
Homo sapiens, Enrichr library GO Biological Process 2026

Set type: genes annotated to a Gene Ontology biological process
Resource: http://www.geneontology.org/

Genes (484):
DUSP22, KIF14, ATM, CCL19, PODXL, CCL21, AFDN, CCAR1, TET1, PPP2R3A, RICTOR, DDRGK1, CCL18, FGF23, DSG3, TMSB15B, ADRA2A, STAT3, FUZ, IL4, CTNNA2, IL1B, SRGAP2, FLT1, SEMA4G,
PIK3R3, ADAM17, MAPK15, NF2, PTK2B, SLIT2, PLXNA1, MIEN1, TRIM32, EPPK1, APC, HSPA8, CDH13, RHOJ, ANGPTL3, CYP1B1, ITGB1, TPM1, NGFR, RHOD, EMILIN2, FGF16, RHOB, ADAM9, ABI3,
HRAS, VRK1, F2RL1, IGSF8, DRD1, SIN3A, SERPINB1, NUMB, CYRIB, ING1, ELP6, NTRK3, FGF20, TGFBR3, PLEKHG3, SEMA4A, NKX2-1, MAGI2, VIL1, SMAD7, TMIGD3, HPSE, CARMIL2, ZNF304, PDGFRA,
PTK2, TTBK2, PTEN, HBEGF, ACVRL1, FAM89B, AIF1, ADORA3, TBCCD1, ENG, SEMA3E, ING2, TMSB4Y, SMIM22, EZH2, KRT16, PLXNA3, CXCL12, MYADM, TNC, CBLL1, GLI1, PLAU, FGF19, CCL3,
CXCL16, AKT2, LGR6, TGFB1, WASHC1, HACE1, GPNMB, RAC1, SFRP2, SUN2, FGF10, FGF3, SMO, MAZ, NTF3, TP53INP1, PDCD10, FLT4, CLN3, RNF7, DAG1, APPL1, TWIST2, F7, ADAM10,
RACK1, STX4, PLXNA2, FGR, FIGNL2, FGF21, EGFR, KIF2A, ARID4A, RHOC, ADGRG3, SLURP1, ADAM15, TNN, CCL25, CORT, MITF, SOCS7, SASH1, SACK1H, LAMA5, BCAR1, SAP30, SYNE2, CSF1R,
PDGFA, ARPIN, CREB3, ALOX15B, HSPA5, APPL2, SRGAP3, CCL4, SRC, ARID4B, LEF1, SRGAP2B, PLXNA4, SEMA3A, GRB7, SCAI, ROCK2, TBX5, EGF, TMIGD1, RAP2A, CCL1, SNAI1, SST, STC1,
SEMA6C, CCL13, CUL5, FZD4, CCL16, MAP4K4, RNF41, CAV1, CLDN5, KIF26A, FRMD5, SEMA7A, AMOTL1, NEXN, SPHK1, SRCIN1, TMSB10, FBN2, CAMK2B, USP17L2, MMP14, PTN, STK24, ELP5, SLK,
PDGFB, NTNG1, CCL14, SERPINE1, CLDN3, FGF8, GLUL, SDCBP, SYNPO2, RAP2C, CCL2, PRKX, FGF4, ERBB4, SEMA4F, FERMT3, RNF20, CLDN4, CDH1, CDH11, SHH, CGA, ULK4, MCTP1, JAG1,
TIAM1, CD74, SOD2, PARD6B, CIB1, KANK1, DPEP1, FGF2, DLG5, FGF7, CEP43, ADARB1, EDN1, DLC1, DUSP3, CRIPTO, RAP2B, MIA3, CEMIP, PINK1, EPHA1, CAMSAP3, EPHB2, CCL24, CCL5,
KDR, TMEFF2, RAB40B, VCL, MYOC, SEMA3C, SUDS3, MGAT3, TMSB15A, VEGFA, CCL15, ANXA1, NOG, DUSP10, CLEC7A, ELP3, INSR, XBP1, IFITM1, RCC2, EPHA4, CITED2, THY1, SEMA6B, CEACAM1,
ARHGEF39, PRR5L, SORL1, F3, TMSB4X, LDLRAD4, GRN, F2R, FUT3, LIMA1, DPYSL3, FGF9, PHACTR1, FGF17, GPER1, INS, ROBO4, NF1, CCL22, MIF, TRIP6, ITGA6, PPM1F, KRT5, CXCR4,
CCN1, FGF18, CCL23, CTSH, SAP30L, PTPRU, SIN3B, SERPINE2, CCL8, CHRD, IGSF10, CCL3L1, XCL1, MMRN2, SEMA4B, THBS1, SEMA6D, RUFY3, PLXNB2, PDGFRB, AMOT, ACTN4, RECK, SH3RF2, BRMS1,
MINK1, GCNT2, NTNG2, HDAC1, ZNF268, RBBP7, WNT5B, XCL2, OGT, TGFBR1, SEMA3B, BEX4, RIPOR1, ROBO1, PIP5KL1, MDK, DNAI3, MMP7, FOXO3, IGFBP5, BRMS1L, SEMA4C, RHOA, UBE2I, DACH1,
EMP2, IGF1, NOTCH1, LAMB1, SEMA3F, DAAM2, CX3CL1, LRRC15, ZNF703, HAS2, PLXNB1, ARHGAP4, CCL11, CASS4, CDH5, PRKCA, SULF1, TJP1, PDGFC, RELN, MEAK7, SEMA5A, TMEM196, MYLK, SEMA5B,
MYO1C, MGAT5, MACF1, SEMA3G, LDB2, SRGAP2C, PDPN, PLXNC1, TWIST1, ITGAX, AMOTL2, CEACAM6, F10, DAB2, SINHCAF, RIGI, LMNA, CCL7, PAK1, GSK3B, CAMK2A, PTPRK, ARID2, ARSB, IGF1R,
PLET1, ZMYND8, COL1A1, LDB1, ROR2, CPNE3, NKD1, ROCK1, GNA12, ENPP2, FERMT2, FAM110C, SPAG9, BMP2, AKT1, ACTG1, CORO1C, KIT, BMP10, FSHB, CLDN1, FGF22, PODN, SFRP1, PLXNB3,
PTP4A1, CCL4L1, BST2, CSF1, PLXND1, CLIC4, RFFL, FER, TCAF1, PPP3CA, BMPER, SRGAP1, LAMC1, CCL26, RET, VSIR, CCR1, DOCK10, NAV3, FAM107A, PIK3CD, RTN4, GPR161, SPATA13, PTPRT,
GTPBP4, TRADD, CARMIL1, PTPRJ, PECAM1, LMO4, NEDD9, ACVR1, RBBP4, FGF6, HGF, SPRY2, CLDN19, CD151, CASP8, YTHDF3, PDGFD, FGF1, SAP130, LAMC2, SEMA3D, LIMCH1, ADIPOQ, FGF5, DRD2,
HDAC2, STK26, SEMA4D, SNAI2, FLNA, CDC42, TCAF2, EPHA2, ACE
